# Ifnar1

Organism: Mus musculus
Source: miEAA, miRTarBase mature

microRNAs (31):
mmu-let-7a-5p, mmu-let-7b-5p, mmu-let-7c-5p, mmu-let-7d-5p, mmu-let-7e-5p, mmu-let-7f-5p, mmu-let-7g-5p, mmu-let-7i-5p, mmu-miR-10a-5p, mmu-miR-10b-5p, mmu-miR-1953, mmu-miR-1961, mmu-miR-202-3p, mmu-miR-24-3p, mmu-miR-29a-3p, mmu-miR-3082-5p, mmu-miR-3097-3p, mmu-miR-3100-5p, mmu-miR-3104-5p, mmu-miR-329-3p, mmu-miR-339-5p, mmu-miR-350-3p, mmu-miR-362-3p, mmu-miR-450b-3p, mmu-miR-5135,
mmu-miR-665-3p, mmu-miR-695, mmu-miR-697, mmu-miR-706, mmu-miR-717, mmu-miR-98-5p
